# H3K9ac MEL cell line mm9

Organism: Mus musculus
Source: Enrichr library ENCODE Histone Modifications 2015
Set type: genes marked by a histone modification in a cell type, from ChIP-seq
Resource: http://genome.ucsc.edu/ENCODE/downloads.html

Genes (2000):
Fanci, Sptan1, Ublcp1, Fchsd1, Tyw5, Acer2, Kifc2, Tspan8, Tcf25, Letm1, Tlr5, Abtb1, Pla2g4a, Paip2, Etv4, Krit1, Mir1905, Tpra1, Plau, Slc22a21, 1700003M07Rik, Rad54b, Arfgap3, Espnl, Zfp788,
AW209491, Dusp6, Rab15, Auh, 9430091E24Rik, Lsm3, Oxnad1, Abi3, Inava, Sars2, Tbc1d22b, Pbdc1, Nsmce1, Nadsyn1, Scfd1, Pigbos1, Gabarapl2, Wdr59, 4930549G23Rik, Hdhd5, Tomm6, Reck, Cptp, Zfp369, D130020L05Rik,
Mks1, Snf8, Mboat1, Cpne2, Ttll6, Nmt2, Wdr46, Dnaaf4, Mob3a, Ctsc, St3gal6, Sil1, Abcc4, Atxn1, Etfb, Ap3b1, Wdfy3, Zdhhc7, Zfp473, Sdha, Mad1l1, Uba5, Trappc13, AA543186, Sclt1,
Kdm2a, Mrpl11, Fn3krp, Gpatch3, Atp6ap1, Uxt, Psmg1, Elp5, Zfyve16, Prdm15, Prkaca, Tmem106a, Mrpl35, Clcf1, Dcaf17, Zfp1, Zfp1008, Pigc, Aldh3a2, Plekho1, Uba6, Blmh, Dglucy, Ttc19, Dync2h1,
Gtf2h2, Coq2, Rtf2, Mindy4, Thnsl1, Acp2, Thtpa, Slc7a4, Slc39a10, Kdm8, Zfp94, Apbb3, Psmd10, Rnf113a1, Samd10, Cplane1, Gzf1, Lats2, Fam78a, Top1mt, Ddx20, Metap1, Tsku, Mfge8, Trim44,
Adam22, Tut4, Ndufs6, Ppp1r12b, Tatdn3, Mypop, Slc35a3, Cd300lf, Tmem127, Rab33b, Ncf1, Tmtc3, Mir3108, Dnajc14, Zfand6, Zfp457, Fam174c, Nbeal1, Trmt5, Smarcc2, Trmt61a, Ube2n, Spin1, Fads6, Phpt1,
Fgfrl1, Foxo4, Cnp, Nedd1, Zfhx2, Churc1, Rhd, Terf2ip, Etnk1, Ofd1, Cpne7, Ergic2, Kcnh4, Chd9, Chek1, Olfml3, Kctd13, Gphr, Ankmy2, Kyat1, Ighmbp2, Agpat4, Praf2, Adipor2, Usp53,
Pak1ip1, Golga1, Mad2l1bp, Stx17, Snx4, Mc5r, Gngt2, Vps50, Fancg, Atad1, Donson, Zfp28, Ccdc15, Pik3ap1, Rrp36, Eef1akmt2, Ppp1r21, Rps13, Slc26a10, Magoh, 2900076A07Rik, Pja2, Arhgap33, Numb, Washc1,
Kdm4d, Lmln, Klhdc4, Decr2, Abcd4, Snhg26, Cln5, Trpt1, Nipa2, Borcs8, Snora61, Pou2f2, Czib, Rsph3b, Brcc3, Rbm43, Nek3, Cfap70, Mocs2, 9130401M01Rik, Gdpd1, U2af2, Ankrd46, Rabl2, Aimp2,
Blvra, Hpdl, Acss2, 1700008J07Rik, Clec10a, Ppil4, Slc35b4, Gm5113, Slc22a15, Glod5, Ift52, Lsm6, Tmem151a, Alg8, Il12rb2, 4732416N19Rik, Gsn, Cnot4, Hdac6, Vps26b, Golga3, Trub2, Xpa, A930016O22Rik, Nicn1,
Utp25, C8g, Katnal1, Poll, Slc2a6, Slc66a3, Rnf24, Cd55, Vdac1, Cp, Tbce, Rp2, Taf1b, Taf2, Bcl7c, Eif1ad, Utp14a, Mospd3, D8Ertd738e, 5530601H04Rik, Palb2, Slc25a30, Osgep, Senp8, Lgmn,
Acads, Capn5, Bub1, Lmbr1l, Ndufa3, Odad4, Rpa3, B230217C12Rik, Cstf2, Psmc6, Pgap3, Mettl26, Mok, Noc3l, Eepd1, Cmc1, Ier3ip1, Tceal9, Gpn2, Unc13b, Acaa2, Tube1, Cyp4f17, Gphn, Hoxd8,
Pdp2, Atpaf2, Zkscan6, Spata7, Rala, Firre, Cdk10, Orai1, Htra2, Psme2, Rnf227, Intu, Zfand2b, Prmt2, Rpl7, Icmt, Prxl2a, Thg1l, Anxa5, Ddx50, Spa17, Pcca, Ikbkb, Dnajc18, Pla2g1b,
Itm2b, Txnrd3, Ankra2, Tpgs2, Nudt19, Rasal1, Ska1, Rab3d, Rasl11a, Alox5ap, Wdr81, Dnaja3, Sh3bp5, BC024978, Tmem120a, Gm5069, Kcnj10, Osgepl1, Mapk14, Gng4, Ccdc39, Dstyk, Aup1, Upf3a, Bcl9,
Fbxl4, Smim12, Cwc15, Itpa, Dpagt1, Mir21a, Rasl11b, Cnot11, F730043M19Rik, Gm3336, Trim12c, Tmem184b, Ppih, Xpot, Zfp85, 3110070M22Rik, Sec23b, Zfp850, Tnfrsf18, Sft2d2, Gm15760, Zfp647, Slc38a6, Ythdc1, Clpx,
Ypel1, Pld2, Tmem183a, Map1lc3b, Tmco1, Trim32, Aimp1, Syp, Il2rg, Gpr19, Ccdc62, Apex1, Hap1, Zfp672, Dusp23, Noazfp, Cacnb1, Pgf, Zfp943, Zfp169, Pigq, H3f3b, Scube2, Srebf2, Hint2, Abcf3,
Zfp790, Ckap4, Asap2, Mpv17, Map3k14, Ehhadh, Ciart, Dok4, Dpysl2, Vps28, Ngrn, Casp4, Cdkal1, Rad9b, Atp5pd, Prpf40a, Dok3, Card19, Smad6, Nek1, Alg9, Lrrc42, Kif4, Unc13d, Ankib1,
Acot8, Cecr2, Mrpl55, Rpl26, Gemin2, Mrpl27, Mrpl47, Pcnp, LOC666331, Slc25a45, Prkrip1, Pdp1, Spdl1, BC002163, Marchf7, Fgl2, Rpusd4, Irak1bp1, Lin9, Mlst8, Rarg, Yipf5, Meak7, Peds1, Fzd4,
Mtrf1l, AW146154, Yipf3, Apba1, 1500011B03Rik, Spata6l, Gpr162, Fdxacb1, Fgd6, Mdp1, Apeh, Dhx8, Slc25a43, Hyal1, Tbc1d1, Ap3s2, Drc4, Ccl27a, Mrpl24, Acot9, Zswim7, Atp6v1c1, Prkag1, Mtcp1, Cfap410,
Stk26, Zhx3, Pcbp4, Cep41, Tram2, Ppp1r14a, Nbr1, Mon1b, Slc25a53, Vps51, Ccnd3, Wwox, Wdr90, Hcls1, Acss1, Vrk3, Cbs, Ptma, Ankrd16, Tmcc1, Fam107b, Trappc2, 6430562O15Rik, 1700025G04Rik, Gm16677,
Wnk4, Rsph3a, Fahd1, Pom121, Gm1976, Cfap68, Oaz2, Recql5, Mettl17, Dhrs4, Suv39h2, Qtrt2, Gpatch11, Smpd4, Rab11a, Eef1akmt1, Dpf3, Chrac1, Ppp4r3b, Socs3, Ubap1, Dlec1, Ephb6, Gsta4, Snx19,
Nsrp1, Tsc2, Ubxn8, Btbd16, Rbm22, Birc5, Map1a, Tnip2, Gm6644, Mrpl1, Chn1, Ndufs1, Map3k7, Megf8, 1110046J04Rik, AI413582, Tmem128, Timcc, Pus10, Hirip3, Pea15a, Upf2, Csnk1g1, Slc39a9, 2610035D17Rik,
Kif1c, Pygb, Lsm2, Mrfap1, Anapc15, Dag1, Hpf1, Arl1, Hoga1, Ndufs3, Rpph1, Inka2, Saraf, 2810429I04Rik, Ptov1, Pura, Zbtb12, Cep68, Uros, Unk, Scpep1, Arhgef9, Mettl13, Gle1, Bccip,
Ccdc112, Herc4, 1700063O14Rik, Oas2, Spry1, Wdr83, Gm21057, Alg10, Zfp119a, H4c11, Med6, Bnip2, Slc17a4, Troap, Ddx51, Tacc1, Dhrs11, Snord65, Rwdd2a, Stat2, 1810064F22Rik, Smurf1, Ifitm3, Zfp952, Ptrh1,
Pofut2, Slc25a17, Slc4a11, Utp6, Rnasel, Hmgn1, 1700018L02Rik, Gnb3, Stx6, Ubxn7, Slc33a2, Tfb1m, Akr1e1, Zbtb17, Brpf1, Ctso, Snap29, FUT10, Sc5d, Ptpn18, Itpkb, Cox6b2, Dusp16, Haus5, Parp14,
Gemin6, Zbed6, Six2, Pomgnt1, D330023K18Rik, Rabgap1, Strip2, Tmem62, Tnfsf10, Ndrg2, Slc25a21, Lynx1, Trmt10b, Trim56, Dclre1c, Prmt7, Nrtn, Clic5, Olfml2a, Setd2, Wdfy1, Mir191, Chp1, Gm3230, Ik,
Cyth4, Nthl1, Wdr91, C1ra, Homer3, Parn, Liat1, Tead3, Airim, D030047H15Rik, Ikzf5, 1700056E22Rik, Hectd2, Ccnl1, Dtymk, Rexo1, Stau2, Pex1, Rsph9, Elp1, Lyst, Usf2, Zup1, Gmeb2, Urm1,
Smarcd1, Cmtm8, Zfp68, Klhl26, Spire2, Rhbdd3, D730005E14Rik, Wdsub1, Flcn, Stap1, Ano10, Mindy2, Lcmt1, Gpr107, Grik5, 4933427E11Rik, Zfp52, Slc52a2, Hdac8, Sqstm1, Psme3, Slc29a3, Bphl, Selenop, Prkx,
Gm16861, Cenatac, Zfp661, Sh3yl1, 2810454H06Rik, Fbxl18, Afg2a, Zfp653, Tecpr2, Hemk2, Snrpc, Cby1, Fbxw11, Fis1, Ftsj1, Lmtk3, Alkbh6, Zfpl1, Ncapd3, Zfp110, Pkn1, Ctdnep1, Insig1, Stard3nl, Ndor1,
Upp1, Cfap119, Elp4, Setd6, BC005624, Yipf1, Madd, Mpc1, Tspo, Gpatch4, Wdr31, Ifi27, Zswim4, Irak2, Nod1, Zbtb45, Tfpt, Nudt16, Mrps16, Zgrf1, Mettl18, Pkn2, Gmcl1, Def8, Prkci,
Traf7, Smagp, Dnajc17, Dbr1, Hid1, Actr3b, Tdrd5, Clhc1, Ints10, Ift81, Tmem41b, Poc1a, Hps4, Rbm12b1, Tcea2, Ncs1, Siah1b, Xpo5, Fig4, Samm50, Pus1, Fbxl14, Xab2, Cherp, Dubr,
Tbcb, 9430083A17Rik, Fancf, Paqr4, Zfp764, Trp53rkb, Fdft1, Mlh3, Sp3os, Ocel1, Lpin2, Mrps11, Atg4b, Dusp14, Alkbh7, Slc17a5, Shoc2, Anxa2, Arfip1, Rhpn1, Vamp8, Dpy19l3, Gnb1l, Slc52a3, Extl2,
Oas1b, Gid4, Jagn1, Grhl1, Atp6v0c, Pcyt1a, Zfp64, Taf5, Nup93, C030006K11Rik, Bet1, Tmem203, 2310057M21Rik, Meis1, Ddx6, Mettl25b, Marf1, Pon3, BC051142, Trerf1, Acp1, Zfp935, Kif23, Mir713, Dmac1,
Commd4, Cpxm1, Helq, Tle6, Kdm2b, Fabp7, Edem2, Nat10, Nkain1, Sucla2, Bbs5, G6pdx, A630089N07Rik, Asphd1, Ensa, 4930555B11Rik, Trappc9, Ttll5, Trib1, Atg5, Rad52, Adck1, Usp5, Clic1, E130018N17Rik,
Mms19, Ap3m1, Zcchc9, Pgd, Wipf2, Antxr2, Spag8, D630045J12Rik, Rwdd1, Rnf214, Nox1, Twsg1, Blcap, Il21r, Frs3, Nudt17, Dok1, Mrpl21, Aptx, Rita1, Fbxo5, Psmc3ip, Mark4, Map2k5, Apobec1,
Slc2a8, Naip2, Dhx35, Slc30a7, Clock, Fhod1, H2bc22, Nol8, 2810002D19Rik, Exoc3, Slc67a2, Fbxl6, Creld2, Ece1, Ppdpf, Manba, Dscc1, Klf11, Dnal1, C1galt1, Chek2, Mpi, Btbd10, Pdk2, Snhg10,
Ramacl, Nudt22, Rpp30, Amigo1, Usf1, Tspo2, Rpf1, Ercc3, Prokr1, 1810030O07Rik, Pikfyve, Qtgal, Rps6ka1, Aldh18a1, Gpn3, Pigt, Zfp808, Ttc17, Treml2, Abca5, Lysmd3, Tmem39b, Nipsnap1, Arv1, Ttc14,
Srbd1, Phf2, Npm3, Pde6d, Cfap276, Arfgap1, Zc2hc1a, Tdp1, Lca5l, Slc41a3, Idh3b, Gm9895, 1700064M15Rik, Tbc1d10c, Sf3b6, Traf3ip3, Atp5mg, Mlx, Phtf1, Gga1, Pced1a, Lrba, Mtf1, Dis3l2, Fuca2,
Bltp3b, Ubr1, Fbxo4, Mob4, Atp2c1, Cnih2, Mpp2, Itpr3, Erc1, Trip12, Snx24, Actr10, Slc4a8, Flad1, Mvk, Snrnp25, Med16, Rmi2, Hipk1, Nt5c, Pelo, Fmo5, Stag1, Adissp, 9430038I01Rik,
Ppcs, Rab11fip3, Slc18a1, Tmem167, Zfp389, Eef1b2, 1810062G17Rik, Hsf4, Yy1, Sema4b, Calu, Polrmt, Ppme1, 1700102H20Rik, 2310022A10Rik, Bltp1, Tsfm, Mettl22, Rsu1, Ifit1, Slamf1, Tmem65, Fbxo25, Gm16062, Pigh,
Armc9, Polr1has, Vps26c, Nudt14, Ap5b1, Orai3, Kcnk6, 1110036E04Rik, Osgin1, Dennd4b, Jkamp, Lrp11, Evpl, 5031439G07Rik, Nop16, Crtc1, Dhtkd1, Acad12, Efr3b, Aamp, Gm16897, Gm15772, Lrr1, Zfp689, Aasdh,
Zfp944, Zbed5-ps, Lamtor3, 4933431E20Rik, Tmem237, Atrip, Ddx23, Cd46, Ddhd1, Msrb1, Sqor, Phf21b, Mrpl57, Slc12a9, Ercc6l2, Rnf34, Glt8d1, Icam1, Dusp9, Zbtb3, Ramp1, Gm2061, Bnip1, Sh2b1, Mis18a,
Vax2, Hemk1, Ppib, Bmp1, BB557941, Tatdn1, Anapc7, Faah, Pafah2, Lpar5, Rab30, Mtmr4, Txlnb, Desi2, Nipal3, Igbp1, Snora17, Fam171a2, Zfp9, Ecd, Ythdc2, Pdcd2, Sephs2, Tmem63a, 1810024B03Rik,
Mir5131, Cbll1, Ifit2, Rrp8, Anapc16, Acat2, Coq8b, Dynlt2b, Vwa1, Ufd1, 1810062O18Rik, Ppard, Ssr4, Map1s, Anapc13, Manbal, Tigd3, Pik3r5, Adarb1, Phf19, Psmb2, Llgl1, Bms1, C920021L13Rik, Cnot8,
Esyt1, Srpk2, Mcat, E130308A19Rik, Arl4d, Trmt6, Gna11, R3hdm4, Arid5a, Rcan3, Gm20756, Ppp2r5b, Stoml1, Nipal1, Lpcat4, Noa1, H2-Q10, Amotl1, Clasp1, Thsd1, Cenpn, Mxd3, Tesk2, Acsf2, Cdca8,
2610318N02Rik, Atr, Cc2d1b, Ubn1, Zfp746, Tubb2b, Slc7a6os, Hsdl2, Coro1b, Cttnbp2nl, Src, Mtmr12, Tlk1, Tor1aip1, Fbxl15, Cast, Cfap298, Setd1a, Kif2c, Slc22a23, Cwf19l2, Gm10548, Mccc1, Ppp2r5e, Itgav,
BC055324, Fto, Ermp1, Tasp1, Lmf1, Pheta1, Cfap96, Ly75, Dcun1d1, Etaa1, Ninj1, Zfp939, Sh3rf1, Zfp566, Lix1l, Ogfod2, Gm10785, Cenpq, Cdk20, Selenon, Mlh1, Ccnj, Phldb3, Casp9, Hbb-b1,
Ykt6, Trir, 2810001G20Rik, Mri1, Akr1b1, Rad23a, Trip10, Tspan15, Maged1, Tmem120b, Dusp18, Gdpd5, Gopc, Bhlha15, Sirt4, Sync, Fads2, Npc2, Srsf6, Gstm4, Copg2, Dyrk2, 5830416I19Rik, Map4k3, Smu1,
BC026590, Armcx5, Man1b1, Rab29, Ugdh, Lypla1, Dtx3l, Acsl4, Utp15, Fra10ac1, Mrpl37, Stk32c, Ppfibp1, Stk10, Washc3, Pou4f1, Tacc3, Il22ra1, Med21, Gpc4, Neurl3, B9d1, Ghdc, Map3k5, Ubxn1,
Aldh2, Qsox1, Shroom1, Alg6, Ppig, Zfp146, 9530068E07Rik, Zbtb26, Zfyve1, Pomt1, Rnf10, Cdc25b, Ikbke, Nherf2, Rhobtb2, Nudt8, 4933405D12Rik, Zfp512b, Tesmin, Elmod2, Pcgf1, Camk2g, Gtpbp4, Yaf2, Trip13,
Rhbdd2, Mon1a, Cep19, Dpp8, Fanca, Psmc5, Pycr1, Stx16, Ube2d-ps, Ubac2, Mcur1, Med12, Akap8, B4galnt4, Mroh8, Agk, Dusp12, Med23, Cog7, Rcbtb1, Gnl3l, Rab3il1, Got1l1, Il6st, Cd37,
Hbegf, Btf3l4, Ccdc43, Crcp, Clmb, Sergef, Ndufa13, Gas2l1, Thoc1, Actr1b, Zfp873, Kras, Tlr3, Atg14, Zfp866, Nfe2, Zfp729a, Wbp1l, Mpdu1, Nmt1, Traf3, Tut1, Agl, Tert, Dram1,
9530082P21Rik, Rab11fip1, Hmox1, Neurl4, E030030I06Rik, Tnfaip3, H2-D1, Usp3, Cep20, Aldh4a1, Tmem242, Ccdc83, Larp7, Cdh19, L3mbtl3, Btbd19, Smad3, Cdt1, Smim30, Ppara, Ehmt2, Pnpt1, Pex19, Ccpg1, Cmtm3,
Fkbp9, Acp5, F420014N23Rik, Prelid1, Zfr2, Ficd, 9330151L19Rik, Flvcr1, Ndufa12, Ilrun, Dennd1b, Farp2, Prim2, Wasl, Lrfn4, Gm5643, Cep192, Dctn6, Foxred1, Pgpep1, Myzap, Med4, Senp3, Taf4b, Cnpy4,
Gm5547, Atg9a, Vps35, Serinc3, Timm23, Dph3, Fcgr2b, Ppp4c, Gm10584, Amn1, Gprc5a, Gkap1, Gprasp3, Mmut, Dnaaf10, Crot, Ncoa7, Fchsd2, Fancd2, Isca1, Idnk, Aph1b, Cgrrf1, Utp4, Ttc38,
Ppp1r37, Vps53, Brd8, Ubqln2, Nr6a1, Pear1, AF357399, Pnpla8, Mtrex, Cdkn2aip, Leng8, Paqr5, Lrrc49, Ifit1bl2, Cygb, Eml6, Appl1, Ndufb9, Uqcrb, Gimap9, C330013E15Rik, Exosc9, Lclat1, Zfp523, Pqbp1,
Cdc42ep3, 2700049A03Rik, Zfp449, Ptcd2, Lima1, Dclre1b, Trafd1, Ccdc69, Eef2, Ndufaf5, Ercc8, Gna15, Eogt, Palm, Helz, Il4ra, Xpc, Cpt1a, Smad4, Bud13, Entpd4, Zfp942, Slc25a12, Ttc27, Tmco4,
Zfp319, Ctnnbl1, Eci2, Pop5, 3110001I22RIK, Prmt3, Trp53cor1, Ttpal, Pttg1, Atg10, Zfp738, Bag4, Cnbd2, Aaas, Them4, Atp8b5, Sf3b2, Ankrd9, Kdsr, Spg11, Lekr1, Zbtb42, Pcdha8, Coq9, Gfpt2,
Ccdc57, Kcne3, Cib2, Golga7b, H2-L, Cep72, Mir760, Kremen1, Slc26a6, Nme6, Ttll1, Psenen, Lrrc56, Fmnl1, Dpy19l4, Tfb2m, Mpg, Zfp407, Prr3, Meiob, Tmem232, Pnma1, Nae1, Ndufs7, Ptgr2,
Prcp, Ptpn23, Nacc2, Foxo1, Nprl2, Slc39a13, Zmym2, 9330133O14Rik, Tmem9, Atp9b, Coa6, Trp53inp1, Gan, Wdr6, Kmt2a, Pkdrej, Slc25a40, Foxj2, Ttk, Ets1, Socs1, Zeb1os1, Lzts3, Erp44, Rin3,
2610507I01Rik, Eri3, Nop14, Nckap1, H2ac4, Fbxo11, Slc25a1, Parg, Iqcb1, Mettl4, Tob2, Coro2a, Exo5, Fgf11, Zfp59, Xaf1, Stox1, Polr1c, Zmat3, Asb13, Scyl2, Pdzd4, Hadh, E2f7, Ccdc138,
Sesn3, Prodh, Adamtsl4, Vcf2, Fam89a, Acsf3, Coa7, Sh3glb1, Klhl12, Pigf, Prkra, Rmi1, Nmral1, Mettl28, Pak4, Mmp14, Baz2a, Kptn, Ift88, Adk, Abhd1, Taco1, Tefm, Naglu, Polr3g,
Ube2f, Nudcd2, Cryl1, 1700001L05Rik, Poli, Eapp, Spag1, Pign, Ralb, Plvap, Hycc2, Cpox, Rps6ka4, Nagk, Aurkb, Fbxl12os, Sirt6, Ap5s1, Cdkn2b, Vma21, Pgrmc2, BC037032, Ikbip, Atg4a, Ssh3,
Csnk1g2, Polr2i, Tmem121b, Mmp11, Mettl8, Slc75a1, Itga6, Rnf13, Crb3, Dcun1d3, Zfhx3, Lrriq3, Ebpl, Nsmce2, Vmn2r29, Eaf1, Cert1, Kat5, Dnase1l1, Wdr45, Zfp458, Eftud2, Homez, Camkv, Zfp316,
Daxx, Tst, Calm2, Zc3hc1, H3c7, Cenpi, Zfp335, Isg20, Rtn2, Grin2d, Zbtb46, Cdc14a, Gbp2, Castor2, Zfyve19, Inpp5b, Brd9, Sir2l1, Zfp128, Tmem87a, Mrrf, Fam220a, Snrnp200, Pex3, Vps25,
Cc2d1a, Tmem126b, Nat8f1, Tgfb3, Chtf18, Pros1, Apmap, Hgsnat, Suco, Klhl2, Plekhh1, Ndufa2, Polb, Pi4k2a, Hmbox1, Mtg2, Slc10a7, Tusc2, Lag3, Asap3, Snrnp40, Mettl15, Smg9, Hars2, Pds5a,
Cdk5rap3, Psme1, Neu1, Dmtf1, Gpr155, Rnf40, Actr6, Cacnb3, Crebbp, Smc2, Rasa2, 3110045C21Rik, Rab10os, Kiss1r, Hsd11b2, Spdya, Pkig, Tbc1d9b, Tmed5, Ntan1, Wipi2, Lrrc41, Gm11627, Med9, Kantr,
Rab11fip5, L2hgdh, Trim34a, Cgnl1, Rela, Mex3a, Ubtd2, Ints14, Il6ra, Tmem63b, Esf1, Tef, Il10rb, Zfp182, Gcc2, Uso1, Mrpl39, Elovl3, Cog8, Pls3, Fhod3, Zfp235, 4930412C18Rik, Hibch, Cers4,
Dnaaf8, Irf1, Zfp696, Smim14, Sppl3, Cog1, Trim39, Cdk5rap2, Gtf2h4, Klhl36, Pnkp, Ormdl1, Ift74, Mc1r, Nfkbiz, Ppp4r1, Papss2, Pdzd11, Rad54l2, Pdcd5, Lrfn1, Cd151, Ruvbl2, T2, Pdgfrb,
Nnt, Trim24, Erlec1, Tprg1l, Enho, Serpini1, Fbxo48, Dmxl1, Polr1d, 4732491K20Rik, 5430402O13Rik, Tmx1, Usp27x, Cisd3, Pnn, Alg14, Htatsf1, Dhrs7, Pafah1b3, Smchd1, H2az1, Zcchc17, Zfp758, Tm9sf2, Mboat7,
Gprasp1, Vps33a, Zfp13, Chsy1, Mirlet7i, Mrpl10, 1700016H13Rik, Celf5, A230056P14Rik, Osgin2, Foxo6, Nipa1, Slc25a23, Stt3a, Zcwpw1, Klhl18, Ccdc28a, Dync2i2, Babam1, 1600029I14Rik, Slc16a6, Nudt1, Pdcl3, Gnai3, Kash5,
Cxxc5, Klhdc1, Lcp1, Spryd3, Zfp580, Otud1, Abcc10, Cdca5, Mad2l2, Ttll9, Dock11, Gfod2, Acyp2, Ino80b, Zfp414, Ndufaf2, Mrps23, Ctf1, Ndufaf1, Slc29a2, Selenos, Zfp239, Setdb2, Ttc13, Prkacb,
Serhl, Nqo1, 1700113A16Rik, Zfp184, Atxn7l1, Vangl2, Dnal4, Ptpn13, Nol10, Dpcd, Umad1, Ppil3, Oat, Atp8b2, Neurl1b, Slx9, Six5, Rtn4rl1, Zwint, Glis2, Tasl, Hars1, Nono, Nlrp10, Letmd1,
Nemp2, Noc4l, AW554918, Ccdc77, Fam168a, Zfp777, Cinp, Ttll13, Ypel3, A330035P11Rik, Tnfrsf10b, Fundc2, BC052040, Elp2, Ca13, Cox10, Magohb, Serpinb9b, Macrod1, Ginm1, Neat1, Nova1, Lrrc51, Zc3h3, Uqcc2,
Depdc5, Dxo, Cox15, Ap4b1, Dennd1c, Map7d1, E2f8, Preb, Cyp4f13, Arhgap4, Mtx1, Pcmt1, Hmgcr, Nudt18, Pogk, Polr1h, Kif20b, Aven, Tmem44, Ncf4, 4930513N10Rik, 6430571L13Rik, Megf9, Cep70, Atg4c,
Mavs, Zfp747l1, Ryr1, Pigx, Ndufb2, Nubp2, 4930563E22Rik, Zfp276, Cited4, Cabin1, Mrps27, Ddx49, Dpep2, Ndufs5, Pms1, Cdc42bpg, Azin2, Tm4sf19, Ndufa1, Slc35d2, Smap1, Fadd, Epg5, Dmac2, Lpar2,
Nup133, 1700096K18Rik, Ica1l, Cldn34c1, Zfp383, Vti1a, Bad, Epm2aip1, Asah1, Ccdc50, Ddx59, Relb, Man2c1, Batf2, Fzd5, Ccser2, Man2a1, Arhgap1, Leng9, Stam2, Rab24, Acot1, Mrpl46, Snrnp27, Prpf6,
Kbtbd4, Paqr8, Dtwd2, Mrpl49, Hint3, Vamp4, Mir3960, Tm2d2, BC030867, Prss57, Dgat1, Rxrb, 9930012K11Rik, Ciapin1, Vcl, Tamalin, Commd10, Map3k15, Taf3, N4bp2, Cacfd1, Dnm1, Yif1a, Arid3a, Tek,
Ctr9, Sgms1, Nr1d2, Cdkl2, Zfp213, Eme1, Gpr3, Ric8b, Ascc3, Banf1, Snx21, Phf13, D3Ertd751e, Msrb2, A430005L14Rik, Mt1, Cox18, Gm16894, Mgarp, Rp9, Rpap1, Immp1l, H2-Q4, Eif2b4, Unc5cl,
4930577N17Rik, Zdhhc14, Pmaip1, Ska2, Nuf2, Nr2f6, Med25, BC029722, Cstpp1, Lrguk, Cks1b, Snx12, Bloc1s1, 4921536K21Rik, Stx8, Slc25a4, Zfp280b, Rad1, Gm20324, Zfp90, H2bc18, AI987944, Gabbr1, 4833439L19Rik
